Organism: Homo sapiens
Source: Harmonizome dataset GDSC Cell Line Gene Expression Profiles
Set type: cell line
Association: gene-cell line associations by differential expression of gene across cell lines
Measurement: gene expression by microarray

High expression (241):
FUT7 GZMA TAPBPL GZMH RAB36 PRR5 RNF34 TRAF3IP3 VDR LAX1 IL10 PAGE1 PIK3C3 PSME1 IL12A ATP6V0A2 PUS7L TSC22D4 CCL1 HIRA INTS7 MYH1 IFNG TAP1 CASP3
ETFDH TAP2 IKBKE APOO SH3GL2 NOL8 PIM2 LILRP2 MRPL16 KDM4A NDUFC1 PEX26 TUBA3C AIM2 FRG1 IQGAP2 SLAMF7 ESYT1 ME2 LSM6 GCH1 GBP1 NDUFA9 NUP37 IL2RB
NAP1L2 CD160 ZBP1 ENOX2 NKRF SELPLG MAPKAPK2 POP5 RNF4 DAZL PRPS1 EPB41L4A ISG20 PMVK SLC25A12 KIR3DL2 PTPN7 TPO CSTF2 TNFRSF1B CBX6 LTA4H PRPS2 VOPP1 PRDM1
ZNF706 TNFRSF13B TSR2 SERPINB9 CCR10 ZNF394 PDK3 IRF1 SLC14A2 ADSL ORMDL2 APOBEC3C CD300C RAB35 GZMB LGTN PPIF PLAGL2 GABRG3 FMO3 HPRT1 EPHB1 SEPTIN6 DEPDC5 ADAR
LAS1L WBP11 FXN SCYL3 PDHA1 SP110 RABIF WDR7 PLPP3 GCDH WAS PTPRCAP TOR3A SMC5 RECQL DUSP22 PTCD1 TOR1AIP1 KIR3DL3 UBE2NL APOL2 KIR2DS4 NXT2 NDUFB6 IL25
CD86 PWP1 CASP7 MTM1 NUP214 SMC1A ACTR8 KIR2DS2 SLC25A5 SNRPE DHX35 HTR2C COQ3 NOAZFP OAS2 USP16 RTP4 PUDP TSFM STK4 SUV39H1 TRAT1 DLEU2 IGHG1 DPY19L1
PPIL2 APOL6 TRIM14 CLEC2D HSD17B10 KIR2DL3 EIF1AY TRIM21 TKTL1 UBL5 MTRR ADA SAP130 TGFBRAP1 ARL5A GVINP1 PMCH IFI30 DENND1A BCOR PBX2 IL10RA ZNF142 MAP3K15 SAP30
ACTL8 CIDEB PSMA5 MBD1 TENT5C PSMB9 BRAP LAP3 POLR3K TAF15 CD38 APEX2 RRM2 ELK4 SIDT1 HBD ANAPC10 OCA2 IRF2 TNFRSF17 MAP4K1 NEK2 IVD ELK1 PRF1
GAD2 IRAK4 NDUFB3 KLK2 RAB29 MOB1A BCL2L14 TNR SPCS3 MRPS33 CD226 CD96 PSMB8 PITPNB CHST12 IKBKG IFNAR2 SLC9A6 PALS2 SS18L2 TMEM168 FKBP11 OXSM ACO2 GPRC5D
GOLM1 PPP1R12A UFD1 PEX16 IL18RAP IRF4 TEAD4 DDX24 FBXW7 AGPAT4 LMNB1 HEATR3 TBX21 SAMSN1 CLSTN3 MFNG

Low expression (501):
FAN1, CILK1, CPNE3, PGM1, SCD, HSPB1, KCTD3, NFKB2, RIC8B, ERO1B, NEDD4, PLEKHA1, CENPB, IFT140, TIMP2, GSTO1, DEK, TICAM1, GAB2, CCDC6, PLXNB1, LRRC49, TRAF3IP2, PLK2, AHCYL1,
TMEM132A, QSER1, RUFY3, ROBO3, EPHX1, SLC12A5, AKAP7, PHYH, SOX4, ATP6V1G2, TCF7L1, DDR1, CAMK2N1, GAL, FTH1P5, RHOC, BRD3, EIF4EBP1, DBNDD2, B4GALT2, DENND5A, TRIM3, SLC9D1, AASS, MSRB2,
VAV2, GPX4, PDIA3, PROCR, OBSL1, AQP4, CLCA2, CEP170B, SDCCAG8, PEX12, SLC39A1, ADGRA3, ACP6, BMPR2, SEMA3F, ETS2, CORO2B, COX6A2, TNFRSF21, CLIP2, SLC22A17, PDK2, TLCD3A, DIXDC1, TGFBR2,
RIPOR1, ZFYVE9, CSDE1, TRPA1, CAPN1, CRYL1, ARHGAP17, CST3, SERPINI2, CDK6, ANKRD1, STX2, TNFSF18, ZNF606, KCMF1, LRRN3, CXADR, RNF20, TLE5, KIFBP, ITM2C, NOL3, ALDH7A1, RCN1, FZD2,
ACTN1, CRTC1, PGLS, CDH19, SPAG8, ADCY6, LRTOMT, PKIG, EGR2, ESD, GULP1, CSNK1G3, GRN, GNA11, SEMA4C, FGF23, TK2, CADPS2, MXRA7, RAC3, SYNM, EFHC1, PLSCR2, CBR3, TAS2R8,
IFNA7, CACNB3, EHHADH, CKAP4, APBB2, ASS1, CYP2J2, ITGA3, CTTN, USP53, RRAGA, PYGL, NBR2, NINJ1, RNASE2, MAP1B, RGS12, VAT1, PAWR, TRAF4, TCF7L2, GRM1, PARD3, NT5DC2, MAP3K6,
ITIH3, DBN1, HBEGF, KDM6B, APOE, SCAND2P, MLN, ZSCAN31, DCBLD2, BHLHE41, ADI1, GATA6, RGS9, CRTAM, EEF1AKMT3, RNF144A, MFHAS1, HACD1, FADS1, GSDME, NRIP1, OSBPL10, RPL23AP7, STYK1, KLF7,
COL8A1, GIPC1, MAP2K7, BCR, GRK4, PHLDB1, ZSWIM1, AK1, MAPRE3, HOXB6, SSPN, HSPA6, NRP1, ID1, GABARAPL3, LMCD1, PDE4B, GSE1, STARD3, FNTB, LARP6, SOX13, EFEMP2, DUSP4, CD200,
FADS3, MMP25, FUT4, JUP, RARB, ZNF749, TWSG1, TAS2R3, ZNF358, POGLUT2, RETSAT, BFSP1, MST1L, PLIN3, PTPN14, SEC14L2, DRC4, LAMA5, SFXN3, PAQR3, PBLD, SPRED2, SLC12A7, PHLDA1, GPR176,
PCDH7, HTATIP2, MTMR11, GNAI1, ARNT2, IDUA, CUBN, POU6F1, PDGFB, SCML2, ZNF219, RNASE4, MAP2K5, MACROD1, MEX3C, NPTXR, DHRS3, CDR2L, AKAP6, KDSR, ADGRL1, APH1B, CACNA2D1, ZNF512B, DUSP1,
PTK2, MPL, LRIG2, PIMREG, MAFF, ASB13, GMPR, TLE6, TRIM44, ADRA1B, RTN4, ULBP2, KCNA5, MLF1, MYH7B, CDS1, ZNF223, PTOV1, RAB11FIP1, AHSP, MYO1B, GSTP1, ALOX12B, ZNF80, PLS1,
GDAP2, VPREB3, LGALS8, LACTB2, PDCD4, TLX3, LPP, SHTN1, PIR, PRKG2, PRKAA2, CBS, FGF1, TUBB6, PLAT, PCYT2, ACACB, CTDSPL, TRPV6, DUSP3, STXBP5L, TSPAN4, ARMC9, GNAQ, ADAM2,
MYCN, LOC257152, LAMB2, CHMP3, EGF, IDH1, F12, SLC3A2, SORBS3, UEVLD, BMP10, FOXD1, LAMP3, IGF2BP2, RAB13, NIPAL2, CABYR, INPP5F, FKBP14, RFNG, SLC25A13, MANSC1, EXOSC1, FTH1, SERPINH1,
TNFAIP1, PARD6B, LUZP2, MEX3D, VEGFB, ADM, HSF2BP, EIF2AK3, SERPINE2, PTPN21, VEGFA, LTBP3, KL, APBB1IP, ZNF32, SOCS5, GCNT3, HLTF, NLGN1, UPK3B, TIAM1, RHOBTB3, ABI2, DUOX2, NR2E1,
TRPC4, FBXO17, CCNB1IP1, EGFR, NXPH4, PLPP2, CNTN1, ELOVL6, CHGB, LHX6, PGM3, GALE, SDC4, FAIM, MBOAT7, PIK3CA, NR2F6, WASF1, ARHGEF11, TIMP1, CTSL, IGLV2-14, MIER2, TRIM2, ASAP2,
REL, TNNT1, CLDN5, ATP6V1B1, GNAT2, UNG, IFT88, CSTA, SLC39A8, TFAP2B, ROBO1, TBC1D8, SLC25A23, SLCO4C1, HPN, UGDH, SLC7A9, AIP, GK2, SYCP2, PEG10, ZNF83, PPIC, SCARA3, HCRTR1,
PLAAT3, PCDH9, RXRA, CCIN, HDAC9, SEPTIN8, MEF2B, HOMER3, CCN6, WHRN, SRPX2, PTGES, RPGRIP1, ANOS1, TCEAL1, SIX6, HMGA2, SATB2, ZNF81, GPR161, BEX3, LRP5, ABCB6, LMNA, SARNP,
METTL16, RAB40C, OLFM1, SCYL2, KRT13, CNTNAP1, CYP4F3, SNN, CCSER2, ZNF354A, ZNF214, PRKACG, OSR2, FGF2, FBXL2, ROPN1B, PSG2, CTNND1, PTGS2, FZD7, SEMA6B, OCRL, MAP9, WASF3, BATF3,
MCPH1, ANKRD2, AMT, LRP1, GPR143, SLC33A1, ADGRE2, MEOX2, TPM1, ATP9A, DBH, PLN, RGS20, FANCF, SDC2, PYCR1, SC5D, VLDLR, CA11, SEMG1, DHCR24, TLR5, OR1F1, FNBP1L, MAP4K3,
SPINK1, CHAC1, FAAH, INPP5J, SEMA4G, ACY1, ZCCHC14, NAT9, ALPG, DDAH1, CCDC106, SPINK2, MGAT4B, CBLB, ST3GAL6, CD9, CDC14A, TCL1A, CLMN, PRDM12, RAPSN, IL37, AHR, KIT, FMNL2,
GDF3

Gene list: CRO-AP2
